Organism: Homo sapiens
Source: ChEA3 tissue library, breast
Content: genes co-expressed with the factor in samples of this tissue

Co-expressed genes (300):
LMO3, FAM76A, RPS3AP46, HMGN1P14, LRRC37A, CELF5, SCUBE1, ABC7-42418200C9.1, PPM1N, PCNX2, EFR3B, ZNF66, GCM1, GPLD1, KLLN, ELAVL3, AC091493.1, DAW1, GBP1P1, SULT1A1, MTHFD2P1, RP11-113I24.1, RP11-43P5.1, RNASEH2B, PGBD4,
TRIM72, SUZ12P1, CELF4, GPR85, SYCP3, PPIL6, GRM3, MYOG, DCUN1D3, NIFKP4, PTGIR, CDKL1, SERAC1, BCDIN3D, ZNF578, RPS2P45, BROX, CNKSR2, SRGAP2B, UBTFL9, PDGFA, WNT3, SYT14, CACNA1A, TTC39C,
GPR35, CD3G, ALG14, ZC2HC1C, GPATCH2, SENP2, SLC25A48, GNPTAB, ERCC4, PAK3, OPRK1, MYO3B, ZNF333, TIAL1, USF1, MON1B, RSRC1, ADRB1, TOX4, CYCSP35, PCDHB1, FMR1, GABBR2, TIMM50, ZSWIM1,
ZNF280B, AC008686.1, TBR1, CTD-2369P2.10, MIA2, SLC30A7, DNAJB5P1, FOXP2, RPGRIP1, LLNLF-187D8.1, SDC3, CNGB1, BAG4, DCLRE1C, FBXL17, IL5RA, MIR9-1HG, ZNF688, GRIA4, CEBPZOS, SEC63P2, DPP6, C19orf48P, ZNF70, RP11-15B24.5,
KIAA1210, HTATSF1P1, AC068044.1, B3GALT1, RP11-385M4.2, PNRC2P1, DPF3, SIAE, RP11-507M3.1, ZNF286B, GPALPP1, ZNF527, COLEC12, NPM1P32, FKBP9P1, RP11-93O17.2, FAM110B, TSPY12P, RAB2B, AC006335.6, COA6, ACTG1P19, ZNF268, SLC3A1, RP11-473P24.2,
ENO1P1, RBMY2YP, FGF18, BCORP1, HINT3, LL22NC03-23C6.15, RNF150, SFI1, RP11-109F19.1, OFD1P16Y, CCNDBP1, SLX4IP, RP11-654C22.1, TSPY22P, RP11-373F14.2, IGLJ5, MRO, MCOLN3, RP4-562D20.2, KXD1, ZNF546, RP11-108F14.1, BTG4P1, TSPY17P, AFMID,
RP11-1O2.2, TRIM60P11Y, RP4-655C5.7, USP9YP12, IGHVIII-67-3, RIPPLY3, PPIE, MTND3P3, RP11-160K17.1, RP11-19P22.3, CSF2RA, FHIT, CAGE1, LRTM1, TRBV22OR9-2, TSPY18P, TSPY19P, USP9YP8, USP9YP18, AC010086.5, PDE11A, OR8I4P, RP11-31A23.1, USP9YP30, USP9YP9,
RP11-822P1.1, CTA-21C21.1, GU182353.5, TRIM60P5Y, RP11-441G8.1, AC009491.1, ZNF886P, AC087651.1, DLGAP5P1, AC017019.1, TNFRSF13C, AC010287.1, RP11-213L8.1, USP9YP20, RP11-932O9.3, IGHVIII-5-1, ABC12-47043100G14.2, AC005042.1, AC006499.9, AC007742.3, AC008622.1, AC008641.1, AC010518.2, AC011380.1, AC012363.1,
AC016734.1, AC018902.1, AC022210.1, AC026449.1, AC055866.1, AC069499.1, AC073130.2, AC098784.1, AC104581.1, AC105009.1, AL135842.1, AL138751.1, AL158839.1, AL356135.1, AP001888.1, CDY17P, CH17-184J24.2, CH17-184J24.3, CH17-184J24.4, CH17-220P3.1, CH17-220P3.2, CH17-220P3.3, CR759815.1, CR847794.1, GPM6BP1,
GPM6BP2, GU182354.3, GU182358.3, HSFY6P, HSFY7P, HSFY8P, IGHD1-1, IGHD1-14, IGHD1-20, IGHD1-26, IGHD1-7, IGHD1OR15-1A, IGHD1OR15-1B, IGHD2-21, IGHD2-8, IGHD4-11, IGHD4-17, IGHD4-23, IGHD4-4, IGHD4OR15-4A, IGHD4OR15-4B, IGHD5-12, IGHD5-18, IGHD5-24, IGHD5-5,
IGHD5OR15-5A, IGHD5OR15-5B, IGHD6-13, IGHD6-19, IGHD6-25, IGHD6-6, IGHD7-27, IGHVII-15-1, IGHVIII-22-2, MICG, NMTRS-TGA3-1, OFD1P13Y, RAB9AP2, RAB9AP5, RP1-66C13.2, RP11-145M9.2, RP11-157B13.10, RP11-324E6.8, RP11-467N20.8, RP5-1174J21.1, RP6-166C19.18, RP6-166C19.23, ELOCP10, ELOCP11, ELOCP15,
ELOCP16, ELOCP26, ELOCP34, ELOCP4, ELOCP5, ELOCP8, TRBD1, TRDD1, TRDD2, TRDD3, TRIM60P10Y, TRIM60P9Y, TSPY16P, USP9YP17, USP9YP23, USP9YP24, WI2-1043J20.1, ZNF736P12Y, ZNF736P2Y, RP11-147B8.3, GU182339.6, AC010518.3, RP11-395E19.5, RP11-356K22.1, ZNF736P4Y

Transcription factor: EMX2 (empty spiracles homeobox 2)
